GO term: macrophage colony-stimulating factor signaling pathway
Species: Rattus norvegicus
Database: Gene Ontology annotations
Description: The series of molecular signals initiated by the binding of the cytokine macrophage colony-stimulating factor (M-CSF) to its receptor on the surface of a target cell, and ending with the regulation of a downstream cellular process, e.g. transcription.
Identifier: GO:0038145
Synonyms: M-CSF signaling pathway; macrophage colony-stimulating factor signalling pathway
Parent terms: is a cytokine-mediated signaling pathway; part of cellular response to macrophage colony-stimulating factor stimulus
Aspect: biological process
Evidence codes: ISO sequence orthology

Genes annotated directly (3):
- Csf1r (colony stimulating factor 1 receptor): involved in, ISO
- Csf1 (colony stimulating factor 1): involved in, ISO
- Dok1 (docking protein 1): acts upstream of or within, ISO
